IGF like family (IGFL)
Homo sapiens, HGNC gene groups

References: PMID:16890402.

Identifier: HGNC group 1836

Members (4):
- IGFL4 (IGF like family member 4)
- IGFL1 (IGF like family member 1)
- IGFL3 (IGF like family member 3)
- IGFL2 (IGF like family member 2)
